microRNA set: regulation of mitochondrial fission (GO:0090140)
Species: Mus musculus
Database: miEAA, GO Annotations indirect mature

microRNAs (38):
mmu-let-7b-5p, mmu-miR-1194, mmu-miR-122-5p, mmu-miR-124-3p, mmu-miR-1264-3p, mmu-miR-139-5p, mmu-miR-143-3p, mmu-miR-149-5p, mmu-miR-15a-5p, mmu-miR-17-5p, mmu-miR-181a-5p, mmu-miR-24-3p, mmu-miR-26a-5p, mmu-miR-3077-3p, mmu-miR-3089-5p, mmu-miR-30e-5p, mmu-miR-3102-3p, mmu-miR-3106-5p, mmu-miR-324-3p, mmu-miR-335-3p, mmu-miR-3471, mmu-miR-3473c, mmu-miR-3475-3p, mmu-miR-34b-5p, mmu-miR-369-3p,
mmu-miR-374b-5p, mmu-miR-425-5p, mmu-miR-466b-3p, mmu-miR-466c-3p, mmu-miR-466l-3p, mmu-miR-466p-3p, mmu-miR-493-3p, mmu-miR-5114, mmu-miR-5133, mmu-miR-546, mmu-miR-883a-3p, mmu-miR-883b-3p, mmu-miR-9-5p
